Organism: Mus musculus
Source: Gene Ontology annotations
Aspect: molecular function
Evidence codes: IBA biological aspect of ancestor; IEA electronic annotation; ISO sequence orthology; ISS sequence or structural similarity

Genes annotated directly (1):
- Glyctk: enables, IEA; ISS; IBA; ISO; 2 more

GO term: glycerate kinase activity
Catalysis of the reaction: D-glycerate + ATP = 3-phospho-D-glycerate + ADP + 2 H+.
Identifier: GO:0008887
Parent terms: is a kinase activity; is a phosphotransferase activity, alcohol group as acceptor
